myoclonic-atonic epilepsy
Drosophila melanogaster, Alliance of Genome Resources disease annotations

An generalized epilepsy characterized by onset of multiple seizure types in the first few years of life and associated with poor prognosis. Affected individuals have cognitive regression and intellectual disability and that has material basis in heterozygous mutation in the SLC6A1 gene on chromosome 3p25.

Identifier: DOID:0060475
Synonyms: childhood onset epileptic encephalopathy; early life seizures; early onset epileptic encephalopathy; EEOC; ELS; EPILEPSY WITH MYOCLONIC ATONIC SEIZURES
Parent terms: is a autosomal dominant disease; is a visual epilepsy; is a Myoclonic Epilepsies; is a Idiopathic Generalized Epilepsy
Evidence codes: IEA electronic annotation

Associated genes (12):
- CG6893 (uncharacterized protein): implicated via orthology, IEA based on DIC1 (Sce)
- Chd1 (Chromodomain-helicase-DNA-binding protein 1): implicated via orthology, IEA based on chd2 (Dre)
- Dic1 (Dicarboxylate carrier 1): implicated via orthology, IEA based on DIC1 (Sce)
- Dic2 (Dicarboxylate carrier 2): implicated via orthology, IEA based on DIC1 (Sce)
- Dic3 (Dicarboxylate carrier 3): implicated via orthology, IEA based on DIC1 (Sce)
- Dic4 (Dicarboxylate carrier 4): implicated via orthology, IEA based on DIC1 (Sce)
- Fmr1 (Fragile X messenger ribonucleoprotein 1): marker via orthology, IEA based on Fmr1 (Rno)
- Gat (GABA transporter): implicated via orthology, IEA based on SLC6A1 (Hsa)
- robo1 (roundabout 1): implicated, CEA (Df(2R)BSC787|TI{CRIMIC.mTG4.1}robo1<mini-TG4.1>) PMID:35348658; CEA (TI{CRIMIC.mTG4.1}robo1<mini-TG4.1>) PMID:35348658; CEA (PBac{UAS-robo1.D413G}unspecified) PMID:35348658; 1 more
- sky (skywalker): implicated via orthology, IEA based on TBC1D24 (Hsa)
- ValRS (Valyl-tRNA synthetase): implicated via orthology, IEA based on VAS1 (Sce)
- ValRS-m (Valyl-tRNA synthetase, mitochondrial): implicated via orthology, IEA based on VAS1 (Sce)
